Transcription factor: ZNF2 (zinc finger protein 2)
Species: Homo sapiens
Database: TransmiR v3, ChIP-seq

Level 1: binding at a predicted promoter (8):
- hsa-mir-3185
- hsa-mir-4517
- hsa-mir-12136
- hsa-mir-3158-2
- hsa-mir-5087
- hsa-mir-9-3
- hsa-mir-4477a
- hsa-mir-615

Level 2: binding at a promoter supported by high-throughput data (8):
hsa-mir-762, hsa-mir-4666a, hsa-mir-6895, hsa-mir-6894, hsa-mir-630, hsa-mir-6769a, hsa-mir-1278, hsa-mir-6866
